Gene set: PMC9634726-Table2.XLS-Intersect UP DEG-CFH
Species: Homo sapiens
Database: Enrichr library Rummagene signatures
Study: PMC9634726
Set type: gene sets mined from supplementary tables of open-access papers
Resource: https://rummagene.com/

Labelled up (286):
ABTB3, ACE2, ACTC1, ADAM12, ADAMTS16, ADAMTS2, ADAMTS20, ADAMTSL1, ADAMTSL2, ADGRV1, AKNAD1, ALX4, ANKRD1, ARG2, ARHGAP36, ARSG, ATP1A4, AZIN2, B3GALT5, B4GALNT3, BEX1, BEX2, BGN, C2, CAPN6,
CCDC39, CCDC62, CCDC8, CCDC80, CCSER1, CDH11, CDH2, CDH4, CDIN1, CDK15, CDKL4, CDKN1A, CEACAM16, CHODL, CHRDL1, CHRNA1, CHRND, CHRNE, CHRNG, CHST9, CLSTN2, CNTN3, COL11A1, COL19A1, COL1A1,
COL24A1, COL25A1, COL28A1, COL3A1, COL5A1, COL6A6, CP, CPS1, CRHR2, CSMD1, CSMD3, CSRNP3, CUX2, CXADR, CYP26B1, CYS1, DACT1, DAPK1, DCLK1, DDAH1, DGKB, DKK2, DLEU7, DLK1, DNAH10,
DNAH11, DNAH3, DPP6, DRP2, DTL, EDA2R, EDIL3, EFNA5, ELAVL2, EMX2, EN1, ENC1, ERBB3, FAM169A, FAM184B, FAM20A, FASN, FAT1, FCGBP, FER1L6, FST, GADD45A, GALNT17, GALNTL6, GDF11,
GPC3, GPC6, GPM6B, GRAMD1B, GRB14, GREB1L, HASPIN, HCN1, HPGD, HSF2BP, IGSF3, ILDR2, INHBE, IQCN, IRF6, ITGB8, ITGBL1, KCNH8, KCNJ16, KCNJ3, KCNK2, KCTD16, KIAA1549L, KIF15, KIF24,
KIF4A, KIF4B, KLF5, KLHL3, KLHL4, KRT80, LANCL3, LMO7, LRP1B, LRRC4C, LRRTM3, LRTM1, MAP3K7CL, MAPK4, MATN2, MED12L, MEST, MICALL2, MINAR1, MNMIP1, MS4A8, MUSK, MYH15, MYH3, MYH6,
MYH8, MYL4, MYO3B, MYO7B, NAP1L2, NAP1L3, NCAM1, NCS1, NGFR, NLGN4X, NLGN4Y, NOG, NPNT, NRXN2, NUP210L, NWD1, ONECUT2, OSTN, PAX7, PCDH7, PCDHB11, PCDHB12, PCDHB14, PCDHGA7, PCLO,
PDE11A, PDE5A, PEG10, PEG3, PEX5L, PKHD1, PKP2, PLA1A, PLA2G4E, PLCE1, PLEKHA7, PLXNB1, PLXNB3, PNMA8A, PNPLA3, POLQ, POSTN, PPM1E, PREPL, PRKCZ, PROM1, PRX, PTCHD1, PTCHD4, PTPRD,
RADX, RCBTB1, RELN, RGS17, RGS6, RIMS4, RIN1, RPS6KA6, SACK1H, SATB2, SCD, SCG2, SCN5A, SEC14L5, SEMA3A, SERPINB12, SESN3, SHC3, SHROOM3, SKOR1, SLC14A2, SLC16A10, SLC24A2, SLC25A17, SLC25A2,
SLC27A6, SLC2A1, SLC44A5, SLC4A3, SMAD9, SNX7, SOX11, SPATA18, SPX, SSC5D, ST6GALNAC5, ST8SIA2, STK32A, STYXL1, SYT14, TAS1R3, TCF23, TDO2, TDRD1, TENM1, TENM2, TENM4, TGFB3, THBS4, THRSP,
THSD7A, TIMP1, TLCD5, TMC1, TMEFF2, TMEM119, TMEM200A, TMEM63C, TNC, TNNT2, TRAM1L1, TRIM50, TRIM9, TRO, TRPM3, TSTD1, TYRP1, UQCRH, UQCRHL, USH2A, VWA3B, VWA5A, ZDHHC22, ZNF117, ZNF385C,
ZNF490, ZNF595, ZNF670, ZNF708, ZNF711, ZNF716, ZNF718, ZNF726, ZNF728, ZNF732, ZNF90
